Organism: Homo sapiens
Source: Harmonizome
Disease-gene interactions from manually curated literature

DYSF (Limb-girdle muscular dystrophy, type 2B)
DES (Scapuloperoneal Syndrome, Neurogenic, Kaeser Type)
ATRX, IFT80, THAS (Thoracic Diseases)
TNNT1 (Nemaline myopathy 5)
COL8A2 (Corneal Dystrophy, Posterior Polymorphous, 2)
ALDH7A1 (Pyridoxine-dependent epilepsy)
CPOX (Coproporphyria, Hereditary)
GEFSP4 (Generalized Epilepsy With Febrile Seizures Plus, Type 4)
NR0B1 (Dosage-sensitive sex reversal)
LCN2, H19, UBD, TFF3 (Hepatitis, Animal)
ENAM (Amelogenesis Imperfecta, Type IB)
KITLG (Mastocytosis, Cutaneous)
FLNA (Heterotopia, Periventricular, Ehlers-Danlos Variant)
SRY (46,XY SEX REVERSAL 1)
PBCRA1 (Chorioretinal atrophy, progressive bifocal)
F12, KNG1, SERPING1 (Angioedemas, Hereditary)
PHYH, PEX7 (Refsum Disease; OMIM mapping confirmed by DO. [SN]. (Human Disease Ontology, DOID_10582))
POMT2 (MUSCULAR DYSTROPHY-DYSTROGLYCANOPATHY (LIMB-GIRDLE), TYPE C, 2)
ITGB3 (Hip Fractures; Fractures of the FEMUR HEAD; the FEMUR NECK; (FEMORAL NECK FRACTURES); the trochanters; or the inter- or subtrochanteric region. Excludes fractures of the acetabulum and fractures of the femoral shaft below the subtrochanteric region (FEMORAL FRACTURES). (Experimental Factor Ontology, EFO_0003964))
FECD2 (Corneal dystrophy, Fuchs' endothelial, 2)
MMP19 (Cavitary Optic Disc Anomalies)
GFAP, NDUFV1 (Alexander Disease; A leukodystrophy that is characterized by the destruction of white matter and the formation of Rosenthal fibers consisting of abnormal clumps of protein that accumulate in astrocytes. (Human Disease Ontology, DOID_4252))
FOXP3 (Immunodysregulation, Polyendocrinopathy, and Enteropathy, X-Linked)
IFNA2 (Somatoform Disorders)
KBTBD13 (Nemaline myopathy 6)
PDON2 (Periodontitis, Aggressive, 2)
LMBRD1 (Methylmalonic Aciduria and Homocystinuria, CblF Type)
BDET (Bleeding Disorder, East Texas Type)
DYSF (Miyoshi myopathy; Miyoshi myopathy (MM) is a distal myopathy (see this term) characterized by weakness in the distal lower extremity posterior compartment (gastrocnemius and soleus muscles) and is associated with difficulties in standing on tip toes. (Orphanet Rare Disease Ontology, Orphanet_45448))
KRT1, KRT9, KRT16 (Keratoderma, Palmoplantar, Epidermolytic)

Collection: CTD Gene-Disease Associations
